melanocyte apoptotic process
Danio rerio, Gene Ontology annotations

Any apoptotic process in a melanocyte, the main structural component of the epidermis.

Identifier: GO:1902362
Parent terms: is a apoptotic process
Aspect: biological process
Evidence codes: IMP mutant phenotype

Genes annotated directly (1):
- kita (KIT proto-oncogene, receptor tyrosine kinase a): acts upstream of or within, IMP PMID:23724125
